Organism: Xenopus laevis
Source: Alliance of Genome Resources disease annotations
Evidence codes: IEA electronic annotation

Associated genes (2):
- flna.L (filamin A L homeolog): implicated via orthology, IEA based on FLNA (Hsa)
- flna.S (filamin A S homeolog): implicated via orthology, IEA based on FLNA (Hsa)

Disease: frontometaphyseal dysplasia 1
A frontometaphyseal dysplasia characterized by generalized skeletal dysplasia, deafness, and urogenital defects that has material basis in homozygous or hemizygous mutation in FLNA on chromosome Xq28.
Identifier: DOID:0111786
Synonyms: FMD1
Parent terms: is a X-linked recessive disease; is a frontometaphyseal dysplasia
